# Kenyon cell

Organism: Drosophila melanogaster
Source: Alliance of Genome Resources curated wild-type expression

Intrinsic neuron of the mushroom body. They have tightly-packed cell bodies, situated in the rind above the calyx of the mushroom body (Ito et al., 1997). Four short fascicles, one per lineage, extend from the cell bodies of the Kenyon cells into the calyx (Ito et al., 1997). These 4 smaller fascicles converge in the calyx where they arborize and form pre- and post-synaptic terminals (Christiansen et al., 2011), with different Kenyon cells receiving input in different calyx regions/accessory calyces (Tanaka et al., 2008). They emerge from the calyx as a thick axon bundle referred to as the peduncle that bifurcates to innervate the dorsal and medial lobes of the mushroom body (Tanaka et al., 2008).

Genes expressed here (58):
- 2mit (2mit): (adult stage, RNA in situ) PMID:24098788
- amn (amnesiac): (adult stage, in situ reporter) PMID:21530256
- Appl (beta amyloid protein precursor-like): (adult stage, immunohistochemistry) PMID:8764652
- be (ben): (adult stage, in situ reporter) PMID:19144841
- bol (boule): (late third instar larval stage, RNA in situ) PMID:18550751; (late third instar larval stage, immunohistochemistry) PMID:18550751
- bsk (basket): (prepupal stage P4(i), immunohistochemistry) PMID:26586184; (pharate adult stage P12(i), immunohistochemistry) PMID:26586184; 29 more
- bun (bunched): (adult stage, immunohistochemistry) PMID:19328837; (pupal stage, immunohistochemistry) PMID:19328837
- CaMKII (Calcium/calmodulin-dependent protein kinase II): (adult stage, RNA in situ) PMID:10403830
- ChAT (Choline acetyltransferase): (adult stage, in situ reporter)
- chico (chico): (adult stage, RNA in situ) PMID:22342328; (adult stage, immunohistochemistry) PMID:22342328
- Clk (Clock): (adult stage, in situ reporter) PMID:19755581
- dac (dachshund): (second instar larval stage, immunohistochemistry) PMID:10903173; (larval stage, immunohistochemistry) PMID:11807033
- dlg1 (discs large 1): (adult stage, immunohistochemistry) PMID:18501681
- dnc (dunce): (adult stage, in situ reporter) PMID:15716359; (adult stage, in situ reporter) PMID:28504254; 4 more
- dome (domeless): (adult stage, immunohistochemistry) PMID:21518857; (adult stage, in situ reporter) PMID:22305007
- Drep2 (DNA fragmentation factor-related protein 2): (adult stage, immunohistochemistry) PMID:25392983
- drl (derailed): (adult stage, in situ reporter) PMID:9858681
- EcR (Ecdysone receptor): (third instar larval stage, immunohistochemistry) PMID:22874913
- Ent2 (Equilibrative nucleoside transporter 2): (adult stage, RNA in situ) PMID:20371825
- ey (eyeless): (adult stage, in situ reporter); (adult stage, in situ reporter) PMID:20139975; 7 more
- Fmr1 (Fragile X messenger ribonucleoprotein 1): (third instar larval stage, immunohistochemistry) PMID:12460546
- fru (fruitless): (adult stage, in situ reporter)
- gish (gilgamesh): (adult stage, RNA in situ) PMID:20826312
- GlcAT-P (Glucuronyltransferase P): (third instar larval stage, in situ reporter) PMID:22132223
- Gprk2 (G protein-coupled receptor kinase 2): (adult stage, immunohistochemistry) PMID:9217001
- HDAC4 (Histone deacetylase 4): (adult stage, immunohistochemistry) PMID:24349558
- hh (hedgehog): (larval stage, RNA in situ) PMID:10903173
- Ide (Insulin degrading metalloproteinase): (adult stage, in situ reporter) PMID:30652125
- insc (inscuteable): (adult stage, in situ reporter) PMID:27455861; (pharate adult stage P9, in situ reporter) PMID:27455861
- IP3K2 (Inositol 1,4,5-triphosphate kinase 2): (adult stage, in situ reporter)
- kis (kismet): (wandering third instar larval stage, immunohistochemistry) PMID:20716578
- kra (krasavietz): (adult stage, in situ reporter) PMID:17289577; (adult stage, in situ reporter) PMID:20139975
- me31B (maternal expression at 31B): (adult stage, immunohistochemistry) PMID:21267420
- Mef2 (Myocyte enhancer factor 2): (adult stage, in situ reporter) PMID:24012007; (adult stage, in situ reporter); 3 more
- Myo31DF (Myosin 31DF): (larval stage, in situ reporter) PMID:20659588
- nemy (no extended memory): (adult stage, in situ reporter) PMID:19064935
- neur (neuralized): (adult stage, in situ reporter)
- Nf1 (Neurofibromin 1): (adult stage, RNA in situ) PMID:20668197
- Nmdar1 (NMDA receptor 1): (day 10 of adulthood, immunohistochemistry) PMID:20370889
- orb2 (orb2): (adult stage, in situ reporter) PMID:23083740
- pain (painless): (adult stage, in situ reporter) PMID:22073144
- Pka-C1 (Protein kinase, cAMP-dependent, catalytic subunit 1): (day 2 of adulthood, immunohistochemistry) PMID:20370889; (day 0 of adulthood, immunohistochemistry) PMID:20370889; 10 more
- pros (prospero): (adult stage, in situ reporter) PMID:9592110
- prt (portabella): (adult stage, immunohistochemistry) PMID:22017990; (third instar larval stage, immunohistochemistry) PMID:22017990
- ptc (patched): (adult stage, immunohistochemistry) PMID:19635474
- RanBPM (Ran-binding protein M): (third instar larval stage, immunohistochemistry) PMID:20498842
- Rgk1 (Rad, Gem/Kir family member 1): (adult stage, RNA in situ) PMID:28416593
- Rx (Retinal Homeobox): (pharate adult stage P9, immunohistochemistry) PMID:27455861; (adult stage, immunohistochemistry) PMID:27455861
- scb (scab): (adult stage, in situ reporter)
- slgA (sluggish A): (adult stage, RNA in situ) PMID:28331058; (adult stage, in situ reporter) PMID:28331058; 1 more
- sNPF (short neuropeptide F precursor): (adult stage, in situ reporter) PMID:18803813; (larval stage, in situ reporter) PMID:18803813; 7 more
- Stat92E (Signal-transducer and activator of transcription protein at 92E): (adult stage, immunohistochemistry) PMID:21518857
- svr (silver): (larval stage, in situ reporter) PMID:31309630
- Tab2 (TAK1-associated binding protein 2): (larval stage, in situ reporter) PMID:27747422; (adult stage, in situ reporter); 4 more
- tll (tailless): (P-stage, immunohistochemistry) PMID:19084514
- Tmc (Transmembrane channel-like): (adult stage, in situ reporter) PMID:27478019
- Tob (Transducer of ERBB2): (adult stage, immunohistochemistry) PMID:24523662
- trio (trio): (third instar larval stage, immunohistochemistry) PMID:22874913

Further genes annotated to more specific terms (28):
- 5-HT1A (5-hydroxytryptamine (serotonin) receptor 1A)
- 5-HT1B (5-hydroxytryptamine (serotonin) receptor 1B)
- ab (abrupt)
- aus (argus)
- brp (bruchpilot)
- Bx (Beadex)
- DAAM (Dishevelled Associated Activator of Morphogenesis)
- DAT (Dopamine transporter)
- dbr (debra)
- Dop1R1 (Dopamine 1-like receptor 1)
- elav (embryonic lethal abnormal vision)
- Fas2 (Fasciclin 2)
- lncRNA:let7C (let-7 Complex)
- mGluR (metabotropic Glutamate Receptor)
- mir-let7 (let-7)
- Nrg (Neuroglian)
- Nrt (Neurotactin)
- Oamb (Octopamine receptor in mushroom bodies)
- Octbeta1R (Octopamine beta1 receptor)
- Rpn6 (Regulatory particle non-ATPase 6)
- sca (scabrous)
- sick (sickie)
- SLC22A (SLC22A family member)
- Src64B (Src oncogene at 64B)
- tap (target of Poxn)
- Uba1 (Ubiquitin activating enzyme 1)
- upd1 (unpaired 1)
- X11L (X11L)

Identifier: FBbt:00003686
Synonyms: intrinsic cell of mushroom body; intrinsic neuron of mushroom body; KC; mature Kenyon cell
Parent terms: is a mushroom body intrinsic neuron; is a anterior ectoderm derivative
Child terms with annotated genes: adult Kenyon cell (32); larval Kenyon cell (1); gamma Kenyon cell (25); alpha'/beta' Kenyon cell (10)
